Relations of Homo sapiens SCML2 in MSigDB transcription factor motif sets, through Pathway Commons

SCML2 has its expression controlled by LEF1; MAX; MYB; MYC; TFAP2C.